Organism: Homo sapiens
Source: Enrichr library ARCHS4 TFs Coexp
Set type: genes whose expression correlates most with the named gene across public RNA-seq samples
Resource: http://amp.pharm.mssm.edu/archs4

Genes (299):
ABCE1, AC022182.2, ACAT2, AEN, AP000275.65, ATAD5, AURKB, BCAS2, BCCIP, BIRC5, BP-2171C21.2, BRIX1, BUB3, BZW1, C1QBP, CACYBP, CCDC138, CCL20, CCNA2, CCNB1IP1, CCNC, CCNE2, CCT2, CCT3, CCT4,
CCT5, CCT6A, CCT8, CDC123, CDC23, CDC25A, CDC6, CDCA4, CDCA5, CENPH, CENPQ, CHAF1B, CHEK1, CIP2A, CLSPN, CNBP, COPS3, COPS4, CSE1L, DCAF13, DCLRE1C, DDX21, DEK, DENR, DEPDC1,
DIAPH3, DNAJC8, DNAJC9, DPH5, DPPA3P2, DPY30, DRD5P2, DTL, DTYMK, EEF1A1P22, EEF1E1, EIF1AX, EIF1AXP1, EIF2S1, EIF4A3, ERCC6L, ESCO2, EXO1, EXOSC3, EXOSC4, EXOSC8, EXOSC9, FANCI, FBXO22, FBXO5,
FEN1, GART, GGH, GINS1, GINS2, GINS3, GLO1, GLRX3, GMNN, GTF2A2, H2AZ1, HACD3, HAT1, HDAC2, HELLS, HJURP, HMGB1, HMGN2, HNRNPC, HNRNPR, HPRT1, HSPD1, IDE, ILF2, IPO11,
ITGB3BP, KIF11, KIF15, KIF20B, LDHB, LDHBP2, LIN9, LINGO4, LSM2, LSM3, LTA, LTV1, LYAR, MAD2L1, MASTL, MCM10, MCM3, MCM4, MCM6, MCM7, MED6, MELK, MIS18A, MMADHC, MND1,
MRPL15, MRPL3, MRPL39, MRPL47, MRPS35, MRPS9, MSH2, MSH6, MTHFD2, NAE1, NASP, NCAPG, NFU1, NHP2, NIFK, NME1, NOLC1, NOP58, NPM1, NT5CP1, NUFIP1, NUP133, NUP155, NUP54, OIP5,
PAFAH1B3, PAICS, PAIP1P1, PARPBP, PCNA, PDCD5, PDCL3, PIGK, PINX1, PLA2G12AP1, PLK4, PM20D2, POLE3, POP4, POTEB, PPA1, PPIAP29, PPIL1, PRAMEF17, PRDX3, PRDX4, PRPF40A, PSMA1, PSMA2, PSMA3,
PSMA4, PSMA6, PSMA7, PSMB1, PSMB7, PSMD12, PSMD14, PTGES3, PUM3, PUS7, PWP1, RAB28, RAD51, RAD51AP1, RAD54B, RAN, RANBP1, RBM8A, RFC2, RFC3, RFC4, RHEBL1, RMI1, RNASEH1, RNASEH2A,
RP1-249H1.3, RP11-10L12.2, RP11-182N22.7, RP11-257K9.8, RP11-270C12.3, RP11-368M16.6, RP11-402P6.13, RP11-429A20.2, RP11-552F3.12, RP11-611O2.3, RP11-72B4.2, RP11-93M12.1, RPA2, RPA3, RPF2, RPL5, RPL7AP11, RPP30, RPSAP19, RRM1, RRM2, RUVBL1, SAAL1, SAE1, SASS6,
SEH1L, SGO1, SKA1, SKA2, SKP2, SLC16A1, SLC9A3P3, SLC9B1, SMC3, SMN2, SNRNP40, SNRPA1, SNRPB, SNRPD1, SNRPE, SNU13, SPDL1, SRP9, SRSF3, SRSF7, SSB, SSBP1, SUMO1, SUMO2, SUPT16H,
TARS1, TCEA1, TCP1, TDG, THYN1, TIMELESS, TIMM17A, TIMM8A, TIPIN, TMED11P, TMEM97, TMPO, TMX1, TOMM22, TOMM5, TPI1, TRBV6-2, TRBV6-3, TRIAP1, TRIP13, TRMT10C, TSR1, TTF2, TUBA1B, UBE2N,
UBE2T, UNG, USP1, VBP1, VDAC2, VRK1, WDHD1, WDR12, WDR43, WDR45BP1, XRCC5, XRCC6, XTBD1, XXBAC-BCX360G3.2, XXBAC-BPG541D20.6, XXBAC-BPG554J19.2, YBX1P4, YEATS4, YWHAQ, ZBTB39, ZFP42, ZNF273, ZNF714, ZWINT

Gene set: PCGF6 human tf ARCHS4 coexpression
